Organism: Homo sapiens
Source: Harmonizome dataset DisGeNET Gene-Disease Associations
Set type: disease
Association: gene-disease associations curated from genetic association studies
Measurement: genetic association by data aggregation from genome-wide association and other genetic association studies

Genes (126):
- ACP3 (acid phosphatase 3)
- AKR1C3 (aldo-keto reductase family 1 member C3)
- AKT1 (AKT serine/threonine kinase 1)
- ALB (albumin)
- ALPP (alkaline phosphatase, placental)
- AR (androgen receptor)
- ARSG (arylsulfatase G)
- ASRGL1 (asparaginase and isoaspartyl peptidase 1)
- ATM (ATM serine/threonine kinase)
- ATRNL1 (attractin like 1)
- BAAT (bile acid-CoA:amino acid N-acyltransferase)
- BCL2 (BCL2 apoptosis regulator)
- BGLAP (bone gamma-carboxyglutamate protein)
- BID (BH3 interacting domain death agonist)
- BRCA1 (BRCA1 DNA repair associated)
- BRCA2 (BRCA2 DNA repair associated)
- BRD4 (bromodomain containing 4)
- CCL27 (C-C motif chemokine ligand 27)
- CCT3 (chaperonin containing TCP1 subunit 3)
- CD274 (CD274 molecule)
- CD46 (CD46 molecule)
- CDC20 (cell division cycle 20)
- CDK12 (cyclin dependent kinase 12)
- CHGA (chromogranin A)
- CIP2A (cellular inhibitor of PP2A)
- CKS1B (CDC28 protein kinase regulatory subunit 1B)
- CLU (clusterin)
- COL11A2 (collagen type XI alpha 2 chain)
- COX5A (cytochrome c oxidase subunit 5A)
- COX8A (cytochrome c oxidase subunit 8A)
- CPOX (coproporphyrinogen oxidase)
- CRTC1 (CREB regulated transcription coactivator 1)
- CSF2 (colony stimulating factor 2)
- CSF3 (colony stimulating factor 3)
- CYP17A1 (cytochrome P450 family 17 subfamily A member 1)
- CYP3A4 (cytochrome P450 family 3 subfamily A member 4)
- DNER (delta/notch like EGF repeat containing)
- ENDOD1 (endonuclease domain containing 1)
- ENO2 (enolase 2)
- EPCAM (epithelial cell adhesion molecule)
- EPHB2 (EPH receptor B2)
- ERCC1 (ERCC excision repair 1, endonuclease non-catalytic subunit)
- ERG (ETS transcription factor ERG)
- ETFA (electron transfer flavoprotein subunit alpha)
- EZH2 (enhancer of zeste 2 polycomb repressive complex 2 subunit)
- FASN (fatty acid synthase)
- FERMT2 (FERM domain containing kindlin 2)
- FN1 (fibronectin 1)
- FOLH1 (folate hydrolase 1)
- GDF15 (growth differentiation factor 15)
- GLI1 (GLI family zinc finger 1)
- GPT (glutamic--pyruvic transaminase)
- GRPR (gastrin releasing peptide receptor)
- HAVCR2 (hepatitis A virus cellular receptor 2)
- HDAC3 (histone deacetylase 3)
- HDAC9 (histone deacetylase 9)
- HIF1A (hypoxia inducible factor 1 subunit alpha)
- HMGA2 (high mobility group AT-hook 2)
- HOXB13 (homeobox B13)
- HSD3B1 (hydroxy-delta-5-steroid dehydrogenase, 3 beta- and steroid delta-isomerase 1)
- IL6 (interleukin 6)
- IMPACT (impact RWD domain protein)
- ITGA4 (integrin subunit alpha 4)
- KCNIP3 (potassium voltage-gated channel interacting protein 3)
- KLK3 (kallikrein related peptidase 3)
- LDHA (lactate dehydrogenase A)
- LGALS1 (galectin 1)
- LGALS4 (galectin 4)
- LMNA (lamin A/C)
- MAPK1 (mitogen-activated protein kinase 1)
- MED12 (mediator complex subunit 12)
- MED12L (mediator complex subunit 12L)
- MIP (major intrinsic protein of lens fiber)
- MMRN1 (multimerin 1)
- MUC1 (mucin 1, cell surface associated)
- MYC (MYC proto-oncogene, bHLH transcription factor)
- NAT10 (N-acetyltransferase 10)
- NCAPH (non-SMC condensin I complex subunit H)
- NKX3-1 (NK3 homeobox 1)
- NPEPPS (aminopeptidase puromycin sensitive)
- NR3C1 (nuclear receptor subfamily 3 group C member 1)
- NRP1 (neuropilin 1)
- ONECUT2 (one cut homeobox 2)
- PARP1 (poly(ADP-ribose) polymerase 1)
- PDLIM3 (PDZ and LIM domain 3)
- PIK3CA (phosphatidylinositol-4,5-bisphosphate 3-kinase catalytic subunit alpha)
- PIK3CB (phosphatidylinositol-4,5-bisphosphate 3-kinase catalytic subunit beta)
- PIK3CD (phosphatidylinositol-4,5-bisphosphate 3-kinase catalytic subunit delta)
- PIK3CG (phosphatidylinositol-4,5-bisphosphate 3-kinase catalytic subunit gamma)
- PIMREG (PICALM interacting mitotic regulator)
- PLAG1 (PLAG1 zinc finger)
- POLR2A (RNA polymerase II subunit A)
- POSTN (periostin)
- PROS1 (protein S)
- PSAT1 (phosphoserine aminotransferase 1)
- PSIP1 (PC4 and SRSF1 interacting protein 1)
- PSMA1 (proteasome 20S subunit alpha 1)
- PTEN (phosphatase and tensin homolog)
- PTPRC (protein tyrosine phosphatase receptor type C)
- RAC1 (Rac family small GTPase 1)
- REST (RE1 silencing transcription factor)
- RIPK1 (receptor interacting serine/threonine kinase 1)
- RIPK3 (receptor interacting serine/threonine kinase 3)
- RUNX2 (RUNX family transcription factor 2)
- SEPTIN1 (septin 1)
- SKP2 (S-phase kinase associated protein 2)
- SLC12A2 (solute carrier family 12 member 2)
- SLC35A2 (solute carrier family 35 member A2)
- SLC44A4 (solute carrier family 44 member 4)
- SLPI (secretory leukocyte peptidase inhibitor)
- SMAD4 (SMAD family member 4)
- SOX5 (SRY-box transcription factor 5)
- SPP1 (secreted phosphoprotein 1)
- SPRTN (SprT-like N-terminal domain)
- SST (somatostatin)
- STEAP1 (STEAP family member 1)
- TET2 (tet methylcytosine dioxygenase 2)
- TLE5 (TLE family member 5, transcriptional modulator)
- TMPRSS2 (transmembrane serine protease 2)
- TP53 (tumor protein p53)
- TRIM24 (tripartite motif containing 24)
- TUBB3 (tubulin beta 3 class III)
- VDR (vitamin D receptor)
- VEGFA (vascular endothelial growth factor A)
- XRCC1 (X-ray repair cross complementing 1)
- ZFP36 (ZFP36 zinc finger CCCH-type)

Set: Metastatic Castration-Resistant Prostate Cancer
Link: https://www.disgenet.org/browser/0/1/0/C4721208
